Organism: Homo sapiens
Source: Harmonizome dataset Pathway Commons Protein-Protein Interactions
Set type: interacting protein
Association: protein-protein associations from low-throughput or high-throughput protein-protein interaction data
Measurement: association by data aggregation

Genes (13):
- EGFR (epidermal growth factor receptor)
- FER (FER tyrosine kinase)
- CSNK2A2 (casein kinase 2 alpha 2)
- CTNND1 (catenin delta 1)
- ERBB4 (erb-b2 receptor tyrosine kinase 4)
- SRC (SRC proto-oncogene, non-receptor tyrosine kinase)
- CSNK2B (casein kinase 2 beta)
- CTNND2 (catenin delta 2)
- PTPN1 (protein tyrosine phosphatase non-receptor type 1)
- CSNK2A1 (casein kinase 2 alpha 1)
- ERBB2 (erb-b2 receptor tyrosine kinase 2)
- ERBB3 (erb-b2 receptor tyrosine kinase 3)
- FYN (FYN proto-oncogene, Src family tyrosine kinase)

Gene list: PCDHB13
protocadherin beta 13. This gene is a member of the protocadherin beta gene cluster, one of three related gene clusters tandemly linked on chromosome five. The gene clusters demonstrate an unusual genomic organization similar to that of B-cell and T-cell receptor gene clusters. The beta cluster contains 16 genes and 3 pseudogenes, each encoding 6 extracellular cadherin domains and a cytoplasmic tail that deviates from others in the cadherin superfamily. The extracellular domains interact in a homophilic manner to specify differential cell-cell connections. Unlike the alpha and gamma clusters, the transcripts from these genes are made up of only one large exon, not sharing common 3' exons as expected. These neural cadherin-like cell adhesion proteins are integral plasma membrane proteins. Their specific functions are unknown but they most likely play a critical role in the establishment and function of specific cell-cell neural connections. [provided by RefSeq, Jul 2008] (NCBI Entrez Gene Database, 56123)
Link: http://www.ncbi.nlm.nih.gov/gene/56123
